KLF3
Homo sapiens, miEAA, miRTarBase mature

microRNAs (41):
hsa-miR-6792-5p hsa-miR-3658 hsa-miR-299-5p hsa-miR-4708-5p hsa-miR-6511b-5p hsa-miR-758-5p hsa-miR-657 hsa-miR-6811-5p hsa-miR-372-3p hsa-miR-6870-3p hsa-miR-449c-3p hsa-miR-17-5p hsa-miR-4639-5p hsa-miR-302e hsa-miR-6516-5p hsa-miR-520c-3p hsa-miR-98-5p hsa-miR-20a-5p hsa-miR-520e-3p hsa-miR-338-5p hsa-miR-548az-5p hsa-miR-302d-3p hsa-miR-8086 hsa-miR-520a-3p hsa-miR-3665
hsa-miR-302a-3p hsa-miR-335-5p hsa-miR-218-2-3p hsa-miR-519d-3p hsa-miR-106b-5p hsa-miR-520b-3p hsa-miR-548t-5p hsa-miR-106a-5p hsa-miR-520d-3p hsa-miR-302b-3p hsa-miR-20b-5p hsa-miR-302c-3p hsa-miR-373-3p hsa-miR-526b-3p hsa-miR-93-5p hsa-miR-23a-3p
